Organism: Homo sapiens
Source: Human Phenotype Ontology gene annotations

Genes with this phenotype in their diseases (3):
- FGFR3 (fibroblast growth factor receptor 3): Saethre-Chotzen syndrome (ORPHA:794, occasional)
- FGFR2 (fibroblast growth factor receptor 2): Saethre-Chotzen syndrome (ORPHA:794, occasional)
- TWIST1 (twist family bHLH transcription factor 1): Saethre-Chotzen syndrome (ORPHA:794, occasional); Robinow-Sorauf syndrome (OMIM:180750, 2/2)

Further genes annotated to more specific terms (1):
- CANT1 (calcium activated nucleotidase 1)

Phenotype: Duplication of the distal phalanx of the hallux
Identifier: HP:0010084
Synonyms: Duplication of the outermost bone of big toe; Partial/complete duplication of the distal phalanx of the hallux
Parent terms: is a Abnormality of the distal phalanx of the hallux; is a Duplication of phalanx of hallux; is a Duplication of distal phalanx of toe
Child terms with annotated genes: Partial duplication of the distal phalanx of the hallux (1)
